microRNA set: beta-lactamase activity (GO:0008800)
Species: Homo sapiens
Database: miEAA, GO Annotations indirect mature

microRNAs (10):
hsa-miR-92a-1-5p, hsa-miR-7844-5p, hsa-miR-331-3p, hsa-miR-320b, hsa-miR-155-5p, hsa-miR-484, hsa-miR-570-3p, hsa-miR-378a-3p, hsa-miR-320a-3p, hsa-miR-503-5p
